Organism: Homo sapiens
Source: Enrichr library Enrichr Submissions TF-Gene Coocurrence
Set type: genes that most often occur with a transcription factor in gene lists submitted by users
Resource: http://amp.pharm.mssm.edu/Enrichr

Genes (299):
ABCB1, ACO2, ACSL1, ACTB, ACTG1, ADRM1, AGPAT2, AGRN, AHNAK, AKAP1, ALDOA, AP2S1, APRT, ARHGDIA, ARHGEF2, ARID5B, ARPC1B, ATAD3A, ATF3, ATF4, ATG4D, ATP1B1, ATP5F1D, ATP6V0B, AURKAIP1,
AURKB, B3GNT2, BAD, BCL2L1, BCL3, BCL6, BCL9L, BHLHE40, BTG2, C2CD2L, CAMK2G, CBX7, CCDC85B, CCDC86, CCDC88B, CCND1, CDC25A, CDH1, CDKN1A, CDKN1B, CEBPA, CEBPB, CEBPD, CELSR1, CFL1,
CHCHD10, CHEK2, CIRBP, CISD1, CKB, COMTD1, COX4I1, COX5A, CREM, CSTB, CTDSP2, CTSD, CYC1, CYCS, DBN1, DBP, DDIT3, DDIT4, DDOST, DDR2, DNMT1, DNPEP, DUSP1, DUSP5, DUSP6,
DVL1, E2F1, E2F3, EFHD2, EFNA2, EGR1, EGR2, EHD1, EIF4EBP1, EIF6, ENO1, EPRS1, ERRFI1, ETS1, FADS1, FADS2, FANCA, FASN, FASTK, FDPS, FEM1C, FKBP2, FLNB, FOS, FOSL1,
FOSL2, FOXO1, FOXO3, FSCN1, FTH1, FURIN, GAPDH, GDF15, GLS, GNB2, GOT1, GPC1, GPI, GPR137, GPX1, GPX4, GRK6, GRWD1, H2AX, HES1, HHAT, HIF1A, HMGA1, HNF4A, HOOK1,
HOOK2, HSPA8, HSPB1, HSPD1, HSPE1, HYOU1, ICAM1, ID1, ID3, IMPDH2, IRF1, IRF7, IRF8, ISG15, ITM2C, JAK2, JDP2, JUN, JUNB, JUND, JUP, KCNH4, KEAP1, KHSRP, KLF4,
KLF6, LDHA, LFNG, LITAF, LMNA, LRIG1, MACROD1, MCRIP2, MEF2D, MELTF, MGLL, MIB2, MIDN, MKNK2, MLF2, MRPL12, MRPL34, MRPL4, MRPL41, MRPS12, MRPS7, MT2A, MTFP1, MXI1, MYC,
NCOA3, NCOR2, NDUFS7, NDUFS8, NDUFV1, NEURL1, NFIL3, NFKB1, NFKB2, NFKBIA, NOTCH1, NOTCH2, NR1D1, NR1H2, NR2F6, NR3C1, NR4A1, NR5A1, NUDT22, PDE4A, PDLIM7, PDPK1, PFKFB3, PFKL, PHGDH,
PIM3, PKM, PKN1, PLAU, PLCB3, PLEC, POLR1B, POLR1G, PPARD, PPARG, PPDPF, PPIF, PPP1R14B, PRDM1, PRDX5, PRG2, PRKCD, PRKCSH, PRNP, PRPF19, PRR7, PRXL2A, PSMB8, PTP4A3, PXDN,
RARA, RARG, RELA, RORC, RPL18, RPL3, RPS19BP1, RPS6KA1, RPS6KA2, RPS6KA4, RUNX1, RXRA, S100A10, S100A11, SBNO2, SDHB, SEPHS2, SGK1, SLC1A5, SLC25A22, SLC25A5, SLC2A1, SLC37A4, SLC3A2, SMAD3,
SMAD7, SMIM29, SOD2, SOX4, SPHK2, SQSTM1, SRCAP, SREBF1, SRF, STAT1, STAT3, STAT5A, STIP1, TAP1, TCF3, TFAM, TFRC, THRA, TINAGL1, TMEM109, TMEM132A, TNFRSF14, TOMM40, TRAF3, TRAF4,
TRIB1, TRMT112, TRPT1, TSKU, TTYH3, TUBA4A, TUBB4B, TUFM, TXNIP, UQCR10, UQCRC1, USF1, VCL, VDR, VEGFA, VEGFB, VPS37C, VSIG2, XBP1, ZBTB7A, ZBTB7B, ZFP36, ZFP36L1, ZMIZ1

Gene set: ESRRA
